Organism: Homo sapiens
Source: Enrichr library Elsevier Pathway Collection
Set type: genes taking part in a curated pathway
Resource: http://www.transgene.ru/disease-pathways/

Genes (92):
AKT1, ALOX5, ANXA1, APOD, APP, AQP1, AQP4, ASCL1, ATM, B2M, BCCIP, BECN1, BIRC5, BRAF, BTK, CAV1, CDH2, CDK4, CDKN1B, CDKN1C, CDKN2A, CSPG4, CTNNB1, CTSB, CXCR4,
DMBT1, EGFR, ERBB3, F2, FGF1, FGF2, FGFR4, FLT1, GAST, GATA6, GFAP, GLG1, GLI1, GLUL, GPNMB, HGF, HSPA5, HSPB1, IFNG, IGFBP2, IL10, IL13RA2, IL1B, IL4, IL6,
IRF1, IRF2, KDR, KLF6, KNG1, LATS1, LATS2, MAPK1, MDM2, MET, MGMT, MMP1, MMP7, MYC, NF1, NFIA, NOP53, NOS3, NPTX1, OLIG2, PARK7, PDGFB, PRDX1, PRDX2, PTEN,
RAC1, ROCK1, S100A11, SFRP4, SOD2, STAT3, TEK, THRB, TIMP1, TIMP2, TNC, TNF, TNFSF10, TP53, TXN, VEGFA, WT1

Gene list: Proteins Involved in Astrocytoma
